Gene set: PMC2743241__F1
Species: Homo sapiens
Database: Harmonizome dataset PFOCR Pathway Figure Associations 2023
Description: Hedgehog-Gli Signaling Pathway Inhibitors as Anticancer Agents (Pathway Figure Optical Character Recognition, )
Study: PMC2743241
Link: https://pfocr.wikipathways.org/figures/PMC2743241__F1.html
Set type: pathway

Genes (8):
DYRK2 GLI1 GLI2 GLI3 GSK3B REN SMO SUFU
